TOM1L1
Homo sapiens, miEAA, miRTarBase mature

microRNAs (2):
hsa-miR-124-3p, hsa-miR-92a-3p
